Organism: Gallus gallus
Source: miEAA, miRBase Seed family mature

microRNAs (2):
gga-miR-6703-3p, gga-miR-1628

microRNA set: AGAGCUC
